microRNA set: RP5-1061H20.4
Species: Homo sapiens
Database: miEAA, NPInter precursor

microRNAs (1):
- hsa-mir-107
